KLF8 (KLF transcription factor 8)
Homo sapiens, ChEA3 tissue library, hematopoietic

Content: genes co-expressed with the factor in samples of this tissue

Co-expressed genes (300):
PDZRN3, TEX9, MYORG, CCDC125, INTU, CSTPP1, RP11-307A17.2, SRARP, RP11-545A16.3, SSTR2, SYTL2, TRABD2A, MIPOL1, AC008072.1, RP11-618M23.1, SHOX, LECT2, CLN5, TMEM212, PCDHB1, PGBD2, SAMD4A, PDE6A, HNRNPA1P54, TNFRSF19,
AMN1, ZNF429, POTEC, NME7, SLC35E3, ZNF43, TSLIG3C, MEIOC, CCDC30, ADGRA1, RGMA, UNC80, FCRL5, FAM166AP5, RP11-12A20.7, SLC14A2, OFD1P10Y, ADAMTSL3, CTD-2119L1.1, KCNH6, FAM221A, WTIP, BRDT, RPAP2, FRK,
ZNF471, IGHVII-30-43, RP11-857B24.2, TSPAN10, NEGR1, CTB-47B8.5, SUMF1, FAM228B, RP5-1063M23.3, LMOD3, ADAMTS4, ADAM32, IRX1P1, ZNF37BP, PLEKHA5, RP11-864N7.1, ZNF554, FAM9C, CHST12, CFAP221, ZNF382, SLC9A4, SLC22A25, MSR1, RP11-536C10.3,
CNDP1, NOPCHAP1, MGAT4C, SLC27A5, PRDM5, GLIPR1L2, TPD52L1, EMP2, KCNE4, SLC13A4, ZNF786, PRICKLE3, HIF3A, ZNF670-ZNF695, RP11-327P2.7, HAMP, CNTNAP3B, PNLIPRP1, LIPG, BMPR1A, GTF2IP7, ZNF383, GADL1, OPRD1, CACNA1A,
ADGRF1, TRPM6, HUNK, SFTPB, ZBTB8B, PXYLP1, TMC7, RP11-484L7.1, IYD, SRD5A1, MACC1, RP11-286N22.8, ELOC, LARGE1, YPEL5P1, ODF2L, VGLL3, KIAA1328, UNC13C, GNRHR2, RP11-672F9.1, ITIH5, C2orf81, TACC2, GPR157,
CCDC122, TFPI, OPA3, NLRP11, TERB1, ZNF519, GJC1, SCIN, CDKL5, SCD5, CTB-159G17.3, LINC03042, CFAP54, RPS20P22, SPATA6L, CATSPERG, PCDHA10, RIMS2, TRMT9B, AL023806.1, FBXO15, C1DP3, SCN3B, GAPDHP56, DCDC1,
AP002962.1, SLFN12L, CA5A, AC098817.5, SNTB2, ZNF556, NPFFR1, TRIM73, EFCAB3, KCNG4, LIX1, BCAS3, CHST6, GINS3, DIPK2B, FGF13, TMEM231, EPPIN, ASTN2, ZNF442, PCDHA4, ASPA, MYH8, TNFRSF9, COL6A4P1,
SLCO1A2, SYT5, RP11-177B4.1, IFT22, CIMIP5, UGGT2, PRAMEF20, RAD9B, TIGD1, APBA3, INO80C, LTO1, GEMIN6, OPHN1, ADGRG2, MOBP, OR4A12P, CDC20B, WASF5P, RP11-10F11.3, MYO10, OR7D2, RP11-157K17.5, RBMY2HP, TLCD2,
RP3-344J20.1, SLC4A8, RPS27P12, RP11-617J18.1, CTD-3051L14.14, AC073055.2, SULT1C4, PTPN14, C6orf132, AP000351.13, PGBD4, FBLIM1, CP, THUMPD1P1, OR8X1P, CSPG4P12, ABHD12B, RHBG, ETFBKMT, RP11-44K6.5, MALL, KLB, STOML1, RP11-216M21.8, TSPY12P,
FBXO44, RP11-630H24.4, RP11-111M22.2, RP11-66C24.1, RP11-598G2.1, TCF23, RP11-756P10.1, KYNU, ANKLE1, RP11-419L9.1, ECEL1P3, CTD-2521M24.4, AC092933.4, AOPEP, SPOCD1, SHISA9, SYNDIG1L, GLB1L3, PPP2R2DP1, BPIFA1, OR4X2, MYLK3, NUDT9, OR2K2, RP1-34L19.1,
CHST5, MCF2L2, RP11-217O12.1, TRIM51G, TMEM266, RP13-75G22.1, STK3, ADAMTS16, LRTM1, MPV17L, ARMC9, RP11-763B22.7, RP5-961K14.2, PATE4, DAPK2, OR56A5, SOX13, PRSS41, ZC3H11D, RP11-635O16.1, FBXO48, TSPY2, PROSER3, L1TD1, C8B,
TSSK2, PLPP2, GFOD2, NMUR2, FGFR2, DENND2C, RARRES2P7, SRCIN1, FOXK1, DUX4L51, TCTN1, OR5B19P, GPR137C, EPN2, EVI5, PEX26, PSPN, DISP2, PDCL2, RP11-382D8.5, CYSLTR1, CYSTM1, DACT3, GAB3, SERPINA10
